Organism: Homo sapiens
Source: ChEA3, GTEx co-expression library
Content: the 300 genes whose expression follows the factor's most closely across GTEx samples

Co-expressed genes (300):
RHOG, RASGRP4, HCK, GPSM3, NCF4, WAS, DOK3, SELPLG, PELATON, OSCAR, LILRB3, TYROBP, NFE2, RGS19, CFP, ARRB2, MYO1F, SHKBP1, VAV1, PEAK3, C19orf38, FUT7, SIRPB1, FPR1, LRRC25,
LILRA2, PSTPIP1, CYTH4, CSF2RA, ARL11, SIGLEC9, CD300LF, TNFRSF10C, TBXAS1, SIGLEC7, NCF2, S1PR4, SIGLEC5, APBB1IP, APOBR, PRAM1, GMIP, RIN3, BIN2, C3orf86P, RARA-AS1, FGD3, LINC00937, IGSF6, FCER1G,
LILRA6, IFITM2, ZNF467, CXCR1, GRK6, ZDHHC18, QTGAL, LILRA1, C5AR2, FRAT2, NLRP12, MEFV, ARHGDIB, CD300C, SLC12A9, TREML2, SIRPB2, CLEC4A, ADGRG3, TIPE2, XPO6, PGS1, NCF1B, VSIR, ADGRE2,
TREML3P, SNX20, GPR141, RGL4, C1orf162, HRH2, ADAM8, C16orf54, FGR, FFAR2, LINC00528, SIGLEC14, ICAM3, IL17RA, B9D2, FCGR2A, LST1, ALPL, PIK3CG, CST7, DHRS13, CEACAM3, S100Z, TLR1, HBB,
FCGR1BP, ALOX5, FPR2, JAML, CKLF, CSF3R, CD33, GMFG, SECTM1, GLT1D1, NCF1C, ST20, AP5B1, PILRA, AGTRAP, RPS6KA1, ARHGAP9, ITGAM, LINC02285, BST1, APOBEC3A, CPPED1, COTL1, FRAT1, SENCR,
ARHGAP25, CDA, MSRB1, FERMT3, FCGR1A, ITGB2, MXD3, H3-3A, MYD88, NCF4-AS1, CEACAM21, REM2, XKR8, SLC22A4, CEACAM4, NAIP, DPEP2, PIK3CD-AS1, AOAH, GP9, HBA2, FAM157A, LAPTM5, NCF1, MILR1,
PYGL, PPM1M, PTAFR, USB1, THEMIS2, NFE4, TNFSF13B, ALOX5AP, NLRC4, NFAM1, JAK3, TNFSF8, RAC2, ABTB1, TREM1, LINC01270, STXBP2, ADGRE3, RIPOR2, VASP, NHSL2, IL18RAP, LILRB2, PTCRA, ADGRE1,
SOWAHD, LPAR2, LILRA5, DYSF, PROK2, TSEN34, HCLS1, PIRAT1, FMNL1, IGFLR1, RNF149, VIM-AS1, HCG27, PYCARD, ZNF746, GAPT, IMPDH1, CYBC1, EVI2B, FLOT2, AQP9, PADI4, CCR1, PLBD1, CD53,
ITGAX, TLR8, IL10RB, LAT2, CYBA, SMAP2, RAB43, CCNJL, TMEM71, CLEC4E, R3HDM4, LSP1, CXCR2, NPL, LITAF, VSTM1, TLR2, NCR1, PIK3R5, HLA-C, KCNE1, CR1, UNC13D, CORO1A, TPK1,
C3orf62, CD300LB, H2BC4, LYN, RNASEK, CARD9, ARHGAP30, FYB1, LY6G6F, CIDEB, SELL, P2RY13, PLXNC1, GPR132, GRAP2, TLR6, CARD8-AS1, TLR5, SLA, C3AR1, CATIP-AS1, LRFN1, TUBB1, LINC01506, CYB5R4,
SLC9A8, ADAMTSL4-AS1, PPCDC, CSF2RB, LCP1, VNN3P, SP110, NME8, ACAP1, TLR9, MPP1, ITGB2-AS1, HK3, STX11, LIMD2, AQP10, MOB3A, ADGRE5, GPR65, MBOAT7, GLIPR2, TRIM21, SHISAL2A, ST8SIA4, DOK1,
RGS18, MCTP2, SUPT4H1, GPR84, SH3BGRL3, TALDO1, CARD16, NMI, CNPY3, CD300A, RNF24, UBXN2B, KCNE3, PIK3CD, BASP1-AS1, SLC12A5-AS1, HPSE, CASP5, EFHD2, TBC1D10C, TAGAP, GFI1B, STX10, SEMA4A, RNASE6

Transcription factor: SPI1 (Spi-1 proto-oncogene)
